Organism: Homo sapiens
Source: Gene Ontology annotations
Aspect: biological process
Evidence codes: IBA biological aspect of ancestor; IEA electronic annotation; IMP mutant phenotype; NAS non-traceable author statement

Genes annotated directly (28):
- ACTB (actin beta): involved in, NAS PMID:14966270
- ACTL6A (actin like 6A): involved in, NAS PMID:14966270
- ATR (ATR checkpoint kinase): involved in, NAS PMID:11721054
- ATRIP (ATR interacting protein): involved in, NAS PMID:11721054
- BRD8 (bromodomain containing 8): involved in, NAS PMID:14966270
- DEK (DEK proto-oncogene): acts upstream of or within, IMP PMID:21653549 | involved in, IBA; IEA
- DMAP1 (DNA methyltransferase 1 associated protein 1): involved in, NAS PMID:14966270
- EP400 (E1A binding protein p400): involved in, NAS PMID:14966270
- EPC1 (enhancer of polycomb 1): involved in, NAS PMID:14966270
- EPC2 (enhancer of polycomb 2): involved in, NAS PMID:14966270
- ING3 (inhibitor of growth family member 3): involved in, NAS PMID:14966270
- KAT5 (lysine acetyltransferase 5): involved in, NAS PMID:14966270
- MBTD1 (mbt domain containing 1): involved in, NAS PMID:14966270
- MEAF6 (MYST/Esa1 associated factor 6): involved in, NAS PMID:14966270
- MORF4L1 (mortality factor 4 like 1): involved in, NAS PMID:14966270
- MORF4L2 (mortality factor 4 like 2): involved in, NAS PMID:14966270
- MRGBP (MRG domain binding protein): involved in, NAS PMID:14966270
- PML (PML nuclear body scaffold): involved in, IMP PMID:21639834
- PPP4C (protein phosphatase 4 catalytic subunit): involved in, IMP PMID:18614045
- PPP4R2 (protein phosphatase 4 regulatory subunit 2): involved in, IMP PMID:18614045
- PPP4R3A (protein phosphatase 4 regulatory subunit 3A): involved in, IBA
- PPP4R3B (protein phosphatase 4 regulatory subunit 3B): involved in, IMP PMID:18614045; IBA
- PPP4R3C (protein phosphatase 4 regulatory subunit 3C): involved in, IBA
- RUVBL1 (RuvB like AAA ATPase 1): involved in, NAS PMID:14966270
- RUVBL2 (RuvB like AAA ATPase 2): involved in, NAS PMID:14966270
- TRRAP (transformation/transcription domain associated protein): involved in, NAS PMID:14966270
- VPS72 (vacuolar protein sorting 72 homolog): involved in, NAS PMID:14966270
- YEATS4 (YEATS domain containing 4): involved in, NAS PMID:14966270

Complexes and other annotated entities (3):
- ATR-ATRIP DNA damage-sensing kinase complex: involved in, NAS PMID:11721054
- PPP4C-PPP4R2-PPP4R3B protein phosphatase 4 complex: involved in, IMP PMID:18614045
- NuA4 histone acetyltransferase complex: involved in, NAS PMID:14966270

Further genes annotated to more specific terms (120):
FIRRM, SPIDR, FOXM1, ACTR2, FUS, RADX, SHLD1, WDR48, SETD2, SLF2, FH, DYRK1A, KDM1A, HELB, DPF1, SMARCD2, AUNIP, NBN, C1QBP, RAD51, PBRM1, RNF169, FBH1, ZNF365, PARPBP,
FANCB, MIR221, SMARCC1, CHEK1, KMT5C, CSNK2A1, ARID1A, KDM4D, ATM, SHLD2, RAD51AP1, PNKP, HSF1, SPIRE2, SETMAR, KMT5B, KHDC3L, MRNIP, AGER, TP53BP1, SMARCA4, TFIP11, ACTL6B, SMARCC2, POLQ,
SMCHD1, FIGNL1, MRE11, KLHL15, OOEP, CREBBP, PHF10, ZCWPW1, OGG1, RPA2, CGAS, UBQLN4, PIAS4, UBE2V2, PELI1, SMARCE1, DPF3, TEX15, PRMT1, SMARCA2, SIRT6, MAGEF1, UBE2N, SMARCD1, ARID1B,
SMARCD3, OTUB1, WRAP53, SENP3, BCL7B, RTEL1, PRKDC, ABL1, NUDT16L1, POT1, SIRT1, PLK1, BCL7C, SMARCB1, KMT5A, SKP2, MGMT, MAD2L2, RNF126, HELQ, RIF1, HMGA2, DPF2, ARID2, TWIST1,
RAD50, WAS, PARP3, DDX11, SLF1, CYREN, TOP2B, PARP1, HDGFL2, TIMELESS, SHLD3, UCHL3, FMN2, SPIRE1, ERCC6, BCL7A, USP51, TERF2IP, RNF8, BRD7

GO term: regulation of double-strand break repair
Any process that modulates the frequency, rate or extent of double-strand break repair.
Identifier: GO:2000779
Parent terms: is a regulation of DNA repair
Regulates: regulates double-strand break repair
Child terms with annotated genes: regulation of double-strand break repair via homologous recombination (83); negative regulation of double-strand break repair (39); positive regulation of double-strand break repair (100); regulation of double-strand break repair via nonhomologous end joining (27)
